# AtHB23 binding targets (part 2 of 3)

Organism: Arabidopsis thaliana
Source: Plant Cistrome DAP-seq (O'Malley et al. 2016)
Assay: DAP-seq on PCR-amplified, unmethylated leaf genomic DNA
Peaks: 21976
Target rule: peak summit from 1,000 bp upstream to 200 bp downstream of the gene start

Genes with a peak near their start, continued:
AT5G13890, DFR, IRX14-L, AT4G27850, RIE1, AT2G19160, VTI13, AT2G23970, ASG2, MEMB12, YUC8, AT5G17700, AT2G03936, ACC2, AT2G04810, CLPS3, CHX26, BUB3.2, AT2G02610, AT3G12510, ANAC026, AT3G55720, PSAE-1, PP2C52, AT3G26747,
AT1G63110, GLT1, AT3G25727, RBP31, RGP1, TH7, AT2G18070, MYB2, TOP1ALPHA, MAP70-4, BG3, TPS14, AT3G56780, AT5G55580, DWA2, LBD25, AT1G19110, ATSK12, CNBT1, AL6, RHA1, AT2G17150, NF-YC6, EML1, ARR6,
AT3G45673, SYP132, AT5G42850, AT1G76380, AT2G10440, AT4G15080, AT3G04440, AT1G49980, AT1G64142, VPS11, KING1, AT5G25000, AT1G43770, AT2G41050, AT2G45540, VIM3, AT5G34930, AT5G49440, AT2G05410, AT2G05120, AT3G28680, AT5G03620, AT4G37950, BSK1, AT4G25600,
SIP1A, AT5G52815, AT5G61280, AT5G61390, CYP89A6, SUVH2, ABCG35, TPS8, VAB3, ALIS1, AT5G48590, AT2G35910, AT5G46010, AT5G44540, AT4G14920, AT3G14100, AT4G08360, AT1G47470, ALDH12A1, FLA18, PAP26, GRIK2, AT2G35850, PAB3, TADA,
VIM1, GONST3, AT5G13310, TSM1, AT2G37670, AT2G29800, AT4G02005, AT1G76070, AT2G14070, JAL33, AT4G18570, AT1G61740, AT1G76230, CLE8, CAT7, AT2G36325, AT5G25950, RALFL14, AT1G27220, MIR399a, RSH2, TRB3, SDP6, AT5G65370, WEE1,
AT3G22270, CRCK3, AT5G45840, AT1G66450, AT3G11870, BSK9, PUM13, AT5G44690, AT4G10845, AT2G35585, AT4G09690, MKK7, AT1G34640, AT3G13900, PnsB3, AT3G04560, AT1G60580, AT5G12070, ARPC1B, CYP708A2, AT3G61820, AT3G28660, AT2G34810, AT2G18370, AT3G50040,
AT3G51200, AT1G47915, AT4G16807, AT5G11080, BBX27, MAKR4, AT2G14835, OFP1, AT2G04480, FDM2, AT3G30345, AT1G68820, HB-12, RAN4, CYP81K2, UPB1, TBL26, AT3G61763, SDR4, EMB2763, AGL16, AREB3, AT1G72140, AT2G20050, PP2-B14,
AT1G73620, JAZ5, AT4G30000, TFL1, AT3G57030, ERF7, AT4G29780, UMAMIT32, G18E, CYP708A1, AT4G34600, AT3G28640, AT2G25482, AT1G07210, AT3G51950, AUD1, AT5G41140, AT3G47940, AT5G03980, ELF4-L2, AT5G35830, MMT, NIP5;1, AT3G23770, AT3G24068,
AT4G26660, AT3G28700, FLA13, IGPD, BRK1, KAT5, AT1G43680, AT3G50050, DOG1, MUB6, KNAT1, AT4G21700, FIS1B, AT5G45880, BIA1, ERF71, AT5G10010, DGK3, AT4G22430, AT5G01860, AT1G06090, AT1G10190, AT1G17350, AT3G42628, AT1G63522,
CYCP3;2, EXO70A1, JAZ10, AT4G22110, NPR1, AT4G31895, MYB66, AT4G22050, CLA1, SCRL14, MAPKKK6, LCR20, DGL, RALFL34, AT4G36960, AT3G49960, ATSERAT3;1, MIR866, CESA2, BPM6, EC1.5, SEC1B, AT3G46850, EDA18, AT1G52360,
AT5G55860, ATMS1, AT5G12350, AT2G04280, GA20OX1, AT1G18900, CSLA11, WOX7, AT5G06980, RTNLB13, AT1G71070, HAI1, AT5G04440, AT5G01110, SNRK2.7, AT2G05220, AT5G14980, AST91, ABCI18, VIP5, AT4G18425, AT2G37035, AT2G41910, ARFC1, ELM1,
IAA7, AT1G80970, AT5G37150, PFD5, PKP-ALPHA, AT5G44360, ACA9, AT1G14590, AT1G33420, MAKR2, AT3G46680, CSDP1, PUB43, AT5G45850, AT1G30020, AT4G02733, AT1G11655, AT4G32920, AT4G17020, AT3G16117, PFS2, AT2G04045, AT2G43660, AT1G59570, AT1G78230,
AT3G16680, TFL2, TRFL4, PHL1, AT2G32150, ARR7, AT5G52140, MAPKKK21, CAM6, NIA2, AT1G22550, AT2G19582, AT5G42504, XRN2, AT5G22430, SS3, AT2G28360, CPSF160, AT4G32610, SHB1, AT1G75760, AT5G59930, AGL80, AT3G21330, AT1G31710,
AT1G76878, DGK6, AT3G28720, AT1G67510, DEG4, AT4G02310, SK1, TET5, AT1G60900, NAC058, BGAL12, AT1G06135, AT1G03830, AT1G58602, MBD13, AT5G44350, AT4G29890, AT1G78210, ALDH11A3, HYL1, AT4G18340, AT1G19450, AT3G49030, SPH1, NRB4,
AT1G26290, AT3G24542, CNX1, YUC2, AT3G12930, AT4G18940, VAMP721, CRF5, MDAR4, AT2G33640, DEG14, RGE1, AT5G51845, PHYLLO, APRL4, AT3G27900, AIB, POK1, AT3G18700, UPS5, AGD4, AT5G43710, AT4G30910, LURE1.1, AT3G44570,
AT5G10400, PDF1A, AT5G03230, MYB76, EOL1, AT5G42955, M17, ARI15, AT3G28193, AT4G17100, URO, AT3G07810, AT5G14790, PPC3, AT3G32904, AT1G67150, AT1G31940, AT4G28775, AT3G02890, DAZ3, UMAMIT19, AT5G23690, AT4G02100, YUC11, AT2G16660,
AT1G35183, SOS4, AT5G66816, WAK1, AT3G59430, AT5G63145, AT3G60540, AT4G15061, PP2CA, AT3G24250, AT5G27430, AT1G54930, CALS1, AT3G53940, GME, SDG11, AT5G40030, TPD1, AT4G10280, AT4G15770, AT3G19895, AT3G42870, AT5G22090, EPF1, AT3G26750,
AT1G05970, AT3G10030, TET8, AT4G19500, EMB1075, PnsB5, AT5G18840, AT2G10931, MAPKKK19, DVL21, AT1G75090, AT5G54620, CIPK23, AT1G64583, AT2G40815, TPR1, KNAT3, LBD21, AT5G35970, AT2G19400, AT2G23360, AT1G29785, CSY5, LCR28, AT5G62440,
AT5G18650, CH1, AT1G52860, AT5G40155, RR1, AT4G20320, AT4G15730, AT4G15450, AtPOT1b, AT5G26770, MYB4, MIR167a, AT5G03580, SKS2, PIP5K2, AT3G54040, PAR1, MIR156a, AT1G01990, RGL1, AT1G49850, CRF6, EXPA5, AT1G27000, AT5G37280,
SUS1, MSI3, MIR169k, AT4G19920, AT5G22310, AT3G24670, AT1G14430, TCP14, LCR76, PLL4, AT5G25010, AT2G38000, AT3G45243, AT4G22460, AT5G24206, AT2G03310, SKdZeta, AT4G15765, DGR1, AT5G11660, AT3G55580, AT2G38830, AT3G53360, AT2G23910, CIA2,
PEPR1, AT2G43320, HPT1, CIPK7, NRPE3B, AT2G38480, ACA11, AT1G62760, AT3G04190, NFU3, AT4G08240, AT1G66880, TCP4, AT1G23205, AT2G06090, NCED2, AT3G59870, AT4G12410, PRA1.H, AT5G52160, OLEO4, RIN13, AT4G08910, AT1G53050, IQD5,
AT1G77830, AT5G03930, AT2G14810, AT5G05450, AT4G31510, AT2G40070, AT1G67210, SCAMP5, LCR72, AT1G72590, LBD20, AT5G13340, AT5G63200, RALF1, AT5G42220, AT4G36970, TBL39, AT1G73630, AT5G60335, AT5G57770, PNC2, AT2G17850, AT3G02220, AT1G65000, AT1G13607,
AT5G12880, AT1G15010, AT4G36000, SPL14, AT4G08345, LCR81, LCD, NSL1, AT3G50560, AT2G38070, PnsL1, AT4G18840, SMO1-1, AT1G32570, AT2G22145, AT3G26130, AT4G10695, AT4G12950, AT5G41400, GDAP1, AT5G15320, AT5G15740, AT2G03410, AT1G61240, AT1G66530,
AT2G28010, AMT1;4, AT4G17280, AT3G28650, MNP, AT2G35130, AT5G18550, AT5G52740, MGT10, IRX14, AT2G39130, AT3G19200, QUL1, YSL3, AT3G46280, AT4G09930, UBQ14, AT5G50330, AFP2, ROPGEF1, WSIP2, AAR3, TL29, AT1G61640, TBL15,
AT4G02540, AT5G25270, AT2G31220, NLP7, AT1G64530, EMB3135, MAG2, HDK, AT5G49680, AT4G22720, AT5G35735, AT1G80520, ATOZI1, AT3G05220, AT1G42430, DEL2, WRKY18, AT1G61270, AT1G31050, AT4G10360, AT3G30430, PDF1.2c, XTH14, AT5G22555, WRI1,
TIM9, AT2G21188, AT3G22970, AT5G64600, MYB109, AT2G40008, AT1G24620, SWEET8, AT3G15536, ASP3, WRKY17, AT3G13480, SRFR1, CID11, AT1G74290, AT5G25030, AT4G00070, FLA7, BRS1, AT1G01305, DHAR2, AT3G46110, AT5G63300, AT4G02690, CKX2,
AT5G18090, AT2G39518, AT2G04920, AT5G42591, AT1G27250, CXE16, EMB3114, MYB96, AT3G21450, SOS5, AT2G01560, AT4G10390, AFP3, AT1G47380, FBL17, WAG2, AT3G22730, AT1G26380, HSD6, AT5G27340, BEL1, MYB114, AGL17, AT4G14103, AT1G61050,
AT2G44578, AT1G26796, AT1G64880, QKY, AT1G22700, AT3G12915, RTFL1, AT3G12830, AT5G44345, AT2G14520, LOS2, ABCB19, SCRL15, AT3G51620, AT2G44600, BRD4, ABCC1, AT2G35250, AT2G18630, AT1G73660, AT3G04485, AT5G35610, ATE2F2, AT3G58630, AT4G10150,
AT3G47110, AT3G44700, AT5G22450, ARI11, AT3G11680, AAE7, SCA3, AT2G25920, AT3G16900, ABCB29, COBL7, AT1G62886, AT3G14220, AT3G49520, AT-HSFA5, CAS1, AT2G24615, MIR166d, AIRP1, AT3G25270, AT1G01170, AT3G44326, AT4G33070, AT5G39471, AT1G08870,
ATG8E, AT1G63480, AT5G40270, ATH9, UBC13, CORI3, AT5G19030, AT1G53265, AT1G03270, POP2, AT2G27229, AT2G21420, FAH1, AT5G18404, AT5G02570, AT1G66045, AT5G24000, GRF13, AT1G43610, AT1G51870, FaTA, INH3, EDL2, AT1G22067, AT2G31990,
AT1G10350, AT4G39955, CML43, WRKY40, AT2G38300, SULTR4;1, CPK23, AT5G38370, AT2G14870, AT4G18650, AT4G11100, LAC7, RRF, AT3G30841, AT4G21926, AT4G12850, AT1G01310, AT2G40800, AT3G44718, AT1G06440, TTL4, MYB105, AT3G17480, AT5G05640, RPN13,
AT1G51520, AT5G24890, CPZ, AGO1, MIR857, AT1G66490, AT5G15510, AT2G14440, GATA27, PEN2, AT4G39830, UBP21, AT2G17410, NiaP, AT4G26460, AT1G52440, AT2G03931, SDRB, NET4A, MBD9, AT2G02720, AT4G38200, AT3G45638, PUM10, CYP71B19,
MAPKKK16, AT4G24630, AT4G26483, AT3G58510, LCR50, SHA, AT1G69485, AT1G73325, AT3G27410, AT1G11920, UBP3, AT5G23900, AT4G29580, AT2G29040, HCEF1, AT4G30090, AT2G39640, eIFiso4G2, AT1G34050, AGL23, LAC8, CIPK8, AT3G60897, AT5G57625, GSL03,
ETO1, AT5G64030, AT2G19572, AT3G43910, FAD6, APC11, AT3G53670, AT2G27770, CEL5, AT5G18400, LCR8, AT2G10930, LPLAT2, AT4G08263, scpl5, AT3G63210, AT5G02430, ATTPPA, PPI2, AT1G48598, AT4G05265, AT4G31470, HA11, AT4G05497, CLE41,
SK19, AT5G44572, KRP6, AT1G36060, AT4G34800, AT1G72070, MCM10, AT1G02660, MAP1C, AT5G51890, AT1G68730, UMAMIT14, PGN, CYCD3;3, AT1G35210, AT3G59480, AT5G06700, AT2G04235, AT5G46150, AT1G49730, AT1G07050, AT5G15050, AT3G55573, RPN12b, AT2G31730,
CSLB01, AT3G29410, AT3G61290, KCS10, AT3G55760, AT5G35230, ERS2, PGGT-I, AT3G56408, AT5G52050, COW1, AT2G37530, AT1G68620, AT2G03380, AT1G57790, AT3G62097, AT3G10116, AT4G18395, AT1G35461, LOH2, AT5G11310, AT3G22968, AT4G24026, CRK, AT1G54020,
AT5G10130, AT4G02480, VPS45, GTG1, AT5G62770, HB5, LEA3, DBP1, FAR7, AT1G20880, AT1G56418, AT2G46420, PRK4, FIE, AT3G23060, AT1G11620, SYP23, AT2G17705, AT3G10320, AT2G35859, AT5G49215, CYP78A8, AT4G07786, XCT, AT5G37440,
AT4G31408, A/N-InvB, AT5G08200, DRT100, AT1G30845, AT4G26030, AT1G30700, AT5G46190, AT3G45245, AT1G03590, AT3G59910, AT2G02570, AT1G06060, EDS5, AT1G11780, MYB5, AT2G04520, AT2G31420, HVA22H, AT5G22890, AT3G10240, FAR8, AT4G27480, SK11, AT2G15560,
AT1G66920, CYP81D3, PEP7, AT2G03822, HXK2, AT3G32980, AT4G09100, AT4G15710, AT5G60650, ADR1, AT3G09830, RBCS2B, AT5G55780, CYP78A5, AT1G57600, AT3G04250, AT3G54450, AT4G01890, SK16, AT1G77682, COR27, CID4, PKR2, AT1G35630, AT1G52330,
AT4G26470, AT3G10035, AT3G25680, CYC3B, AT1G58230, AT1G29020, ERD7, OMR1, AT4G18070, AT3G17830, AT3G58260, AT5G10580, PDIL1-4, NEK6, AT4G00290, AMY3, AT2G22807, AT1G77880, G6PD1, AT4G22610, AT1G72200, AT1G51830, HB34, MTHFR2, AT3G28330,
NAC050, AT2G14206, GAUT15, PP2A, AT5G48660, AK-HSDH II, HWS, DAYSLEEPER, AT1G30972, DR4, AT2G20390, AT5G45428, AT5G38090, AT2G44870, AT4G16610, AT5G46220, LBD41, AT5G54530, AT2G01240, AT3G15490, AT3G13340, AT3G20390, AT5G52720, AT2G26240, AT1G79910,
ATMDAR2, AT5G20030, KAN, GTC2, PA200, AT1G09390, AT1G66420, AT2G05632, AT5G17570, AT5G24460, RBE, AT5G42765, AT5G37710, GID1A, AT5G48860, AT3G51390, AT5G26970, AT5G41280, AT3G30247, AT2G16245, AT3G03828, AT5G15790, AAE3, AT5G64505, MEE15,
AT2G14510, AT4G16850, AT5G26617, AT1G02810, BARS1, AT3G06180, AT3G07510, bZIP23, AT2G19390, NTF2B, IQD1, AT4G28920, GRF2, CDPK9, TDP1, WSD1, AT5G36240, DGK5, CKL2, AT1G55210, AT2G37610, AT2G26600, AT5G15070, AT4G25170, QWRF4,
AT2G17050, AT5G39960, TCH2, HSP70, AT1G76350, MLO11, ABCG10, AT1G75050, PAH2, AT3G23633, AT2G15025, TOPP5, AT1G04171, AT4G27885, WOX8, AT4G13210, AT1G65900, AT2G25310, SAH7, AT3G27140, AT2G04400, AT5G27750, MIR164c, MYC4, LCR13,
AT1G43580, AT4G16150, AT3G30380, AT5G46900, UNE4, AT1G63010, AT4G04925, AT5G20810, SRF6, ATATH8, AT1G45545, AT4G04790, AT1G56660, AT2G25737, AT2G28315, AT5G11600, AT3G27416, AT1G77770, AT5G08010, AT4G10470, AT5G01881, AT3G07190, EXPA2, AT2G04100, AT4G00905,
EDA1, AT5G40680, NF-YA8, AT5G48465, VSR1, AT5G50840, AT1G76820, AT5G51770, AT3G20885, AT4G09070, AT3G50810, AT3G44150, AT5G03400, STS, AT1G23450, AT4G13190, AT2G04680, AGL49, AT3G51410, PLA2-ALPHA, AT3G02510, sks7, MIR159b, AT1G68500, PDLP6,
AT1G61060, AT5G11650, AT4G17780, AT4G01170, AT1G22230, AIM1, MYB305, SRO4, AT5G03330, AT4G30060, AT3G15480, AT3G44428, AT1G26190, AT2G35637, AT4G17080, AT1G15670, AT3G55420, AT1G53163, AT1G76065, NUDT8, AT5G63230, AT3G54925, AT1G32810, HDG2, LTP12,
AT1G36350, AT4G31410, AT2G19320, AT5G34780, NRT1.6, AT3G28770, AT1G05370, AT5G67390, AT4G04745, ATS2, AT5G27930, UBP8, WRI4, AT4G23350, AT2G46620, BSU1, UBC12, PES2, FBW2, AT4G32640, AT1G80320, DPBF2, RHD4, MAKR6, AT3G53668,
AT1G77093, AT1G04445, AT1G17744, bZIP7, AT4G22265, AT2G33175, AT4G18260, AT3G26950, AT3G45248, AT2G28690, AT5G38490, AT5G65590, AT5G37560, AT3G27630, GRL, ADF3, LRX2, VHA-A2, STIPL1, AT5G44260, AT1G10780, NAP, AT5G40595, TTG1, AT1G67270,
UGT72E2, DOF2.4, AT5G04000, AT1G06148, AT1G09812, AT3G26910, CYP82C2, NGA1, AT3G30845, AT5G14370, AT4G08455, CNGC16, AT2G21725, RPI2, AT4G11940, AT4G35987, AT3G54625, AT1G14640, AT1G61065, CYP71A25, AT2G43220, ALDH10A9, AT5G43830, AT3G27800, AT5G11580,
AT3G05260, PRA1.B4, AT1G35340, WAKL1, GPAT6, AT1G52460, AT1G09710, WLIM2a, GA20OX3, AT5G43920, bHLH104, MMP, AT5G43930, AT5G01120, AT5G24480, LOX1, AT4G11770, AT5G39080, MYB3, RR23, EMB1080, AT2G46690, AT5G44585, TS1, AT2G23210,
AT5G02830, SNL6, AT3G05727, AT1G55220, ORP4A, AT3G62080, STY46, AT5G46040, SKS6, SDHAF2, AT3G17550, AT4G23030, ATG8F, ATB BETA, UVH3, AT4G05090, AT1G11185, AT1G67480, AT5G35100, XGD1, AT1G34315, AT5G36300, PC-MYB1, AT1G23074, AT5G17830,
ARA-2, CYP96A4, AT3G06868, PIP2;4, ROPGAP3, AT4G17440, MAP70-2, AT2G39865, ckl10, AT4G40085, VIM2, AT1G60690, TOM6, MES18, MAP65-9, AT5G10770, SFC, AT4G29440, SAP, AT2G05060, AT3G17800, AT2G22880, AT1G69252, CAF1, AT2G09795,
SLAH3, AT1G10140, AT1G64120, AT1G10440, GPT, AT1G55660, AT1G17080, BRM, AT4G25410, AT3G17250, AT4G23110, AT1G53760, AT4G30170, BBX8, AT1G05990, PERK1, AT5G23460, AT1G44790, ABI5, AT3G17740, MTPB1, AT1G14260, AT5G65240, emb1273, AT1G24430,
HB21, RTV1, SK14, TBL2, CLE20, FOP1, AT1G72540, GCR1, AT1G11210, AT2G16505, AT3G51700, AT3G04150, AT2G22940, AT5G67620, AT2G41920, AT3G01250, BETA-OHASE 1, AT3G11591, AT5G56430, AT3G46080, SCRL19, AT4G36580, AT1G65830, AGP30, DEL3,
AT1G79300, UMAMIT31, AGO5, ASD2, AT5G44590, BGLU1, ACBP4, AT1G76210, TBL1, AT3G50230, RIC6, AT2G18890, AT4G24340, KOM, AT1G30240, AT1G27690, AT1G80580, SRS4, AT1G71900, NAC065, AT2G46360, AT5G32470, AT5G37650, OSB3, AL3,
AT4G27415, AT3G25280, ABCC10, AT5G59670, AT1G75360, AT1G61890, AT1G20795, ACT11, AT1G33780, AT2G43960, AT2G02170, AT2G24693, AT4G10210, CSLD6, AT4G01280, TPR2, AT1G31040, AGL48, CYCB1;4, AT1G20360, AT1G64840, AT4G08850, AT2G41380, AT1G07700, MEF22,
EXT13, AT5G18130, PLDEPSILON, AT1G31440, UKL3, AT3G05935, AT4G34500, AT2G25800, TBL23, AT1G11360, AT2G36885, AT5G24130, CYP706A7, NIR1, AT4G15050, IBH1, PDIL1-3, AT1G73950, AT2G36026, AT5G58920, AGP41, AT5G62720, AT1G10000, AT5G50420, XLG3,
AT1G10150, PKT4, WHY3, ILA, MEB2, AT1G30920, AT1G75740, BLH6, ATBETAFRUCT4, AT2G33550, LCR23, PDIL1-6, AT3G47580, AT3G27540, BOP1, FUT8, AT4G22820, PRR1, NAC041, AT3G51110, SDG4, BLOS1, AT1G13680, AT4G13530, AT1G31720,
NG1, AGL72, AT3G19950, AT3G63090, AT3G27470, HIT3, RING1A, AT2G45720, AT3G52860, AT1G47810, AT5G13360, AT3G22810, AT2G25690, AT5G50370, AT5G54560, AT5G10150, AT4G24100, JAZ8, AT5G47620, AT5G16680, 2-Cys Prx B, AT2G12935, PP2-B4, CNX7, AT1G10790,
AT4G20830, AT2G24960, ATMAP4K ALPHA1, AT3G60560, AT5G64880, AT1G54520, CYP71B9, WCRKC1, AT2G05310, DGK2, AT3G46270, AT3G16710, AT3G58670, AT3G09320, AT1G52315, AT4G23720, HDG10, CLPB2, AT2G29360, EDA40, AT3G44180, CAT1, AT5G53740, EMB2768, AT5G07322,
CSLC12, AT1G72510, AT3G27610, PIRL5, AT4G17140, AT3G50620, AT4G01245, AT4G30330, AT3G61118, AT4G11310, AT1G31510, AT4G15960, AT1G22651, AT1G26930, AT4G32760, BGAL1, AT1G76892, AT1G51290, AT1G02670, TPR7, AT1G76170, RD2, AT2G10921, AT5G40140, AT2G16620,
EDF3, AT3G59950, APR1, AT1G21930, AT4G26820, SEC15A, AT5G52020, AT4G16695, AT4G19950, AT1G48770, PTM, AT3G52561, NAC045, AT5G44900, AT3G46020, AT5G56390, AT5G25040, AT4G12540, AT1G21830, AT3G25260, HB-3, AT3G26700, EXO70E1, AT1G53040, CSN5B,
AT5G54165, PYD1, GSTU9, MSL6, AT4G32230, AT3G18250, AT4G05590, AT1G62730, AT5G51105, AT2G19050, AT5G50040, Fh5, CNGC1, AT4G11860, AT3G01870, AT3G26510, AT4G21060, AT3G55020, AT5G26720, PSKR1, AXS1, AT2G16405, GRXS17, MYB3R-3, AT4G01671,
ENODL12, AT1G48730, RR24, AT2G19120, UBC37, emb1441, GAS41, AT2G40745, AT3G07080, HDG11, AT3G11300, SKIP2, AT2G01510, AT4G31875, AT2G34610, AT1G64800, AT1G54010, AT4G16030, SQE2, AT2G01540, SDG35, AT2G40910, AT1G45243, AT1G18290, AT1G58220,
SCRL26, NF-YC9, PKL, SIP2;1, AT5G12890, AT4G10450, AT1G61353, AT5G51490, GGP1, PG2, AT3G50337, AT1G58460, AT5G58530, SGS3, NAC2, AT1G59920, MYB69, Plsp2A, ABIL4, AT5G42232, FOLB1, FBH1, CYP86A2, AT3G03770, MC7,
EXO70E2, RCI2B, AT2G12475, AT1G19968, AT2G20420, AGL99, AT5G28824, ATNTT2, AtCaN2, AT5G07950, RAP2.9, HOL2, AT1G08750, AT2G37840, MSL9, MEE9, NPU, PSBY, AT3G47910, AT2G28200, AT1G77090, AT5G01365, HMT-1, GGT2, AT5G53070,
JKD, AT4G04880, GLE1, AT5G44770, AT3G44080, AT4G22170, AT3G52605, AT4G25585, AT3G50340, SUC2, AT1G68220, AT1G04200, AT3G29033, AT5G40600, UBP15, scpl38, AT1G19396, AFB2, GHS1, AT3G48205, HCF243, AT1G10280, AT4G25030, AGD2, CP5,
AT3G03700, MYB89, AT3G61960, AT1G70640, MIR166f, RWA1, AT5G07842, HAT22, FUT3, LSH6, DML1, DEG6, AT4G10730, SEC, BGLU15, AT5G47060, AT3G45990, AT4G38870, AT1G18170, AT3G03560, AT3G15960, AGD1, GSTU4, RTFL4, AT5G51260,
AT5G43870, AT3G29152, PPa5, AT2G27180, AT5G47490, AT4G07380, PRF1, RCY1, RMR1, EXO, AT4G17585, AT1G61760, AT1G55050, RGF1, CYP79A2, ECP63, PGL4, AT1G57620, MTN1, AT3G11385, NdhL, AT3G27835, PEX6, NAC083, CPK22,
GA3OX3, AT1G28007, AT2G40580, NDPK3, AT2G25190, AT2G47485, AT3G44090, AT2G42910, AT1G64130, AT3G23310, AT4G14819, AT5G02940, CLE4, AT5G45095, AT5G38610, AT3G16530, AT3G24612, AT2G46493, RPF1, AT4G08230, AT5G47510, AT2G32030, AT1G10380, AT2G16340, AT5G18230,
AT3G45242, MS2, AT2G30090, AT2G24350, AT4G01920, AT1G73510, AT4G10230, RRP41, AT2G40004, LBD8, BTR1L, MAKR3, MS1, AT1G66720, PSD, AT4G03040, PAL2, AT5G43190, AT4G29654, AT1G29620, GH9B12, PRF5, PRA1.G2, PHOS34, AT4G23740,
AT2G14378, CHX27, AT3G07195, QWRF6, AT1G24440, AT4G12005, AT3G23170, AT3G61480, AT1G28020, AT2G20400, AT1G19835, SCPL12, AT4G13720, AT1G77270, FLA15, DXPS1, AT3G56550, NAKR2, AT4G24480, AT4G39700, AT2G02640, TUA5, NRPA1, AT1G28190, TRM34,
MIR824, LSMT-L, ZYP1b, AT3G27480, ZCF61, AT3G48210, CYP705A24, AT1G55280, HD2B, AT5G43150, AT5G05840, AT5G15180, CDG1, MKP1, AT3G49300, ZFP5, AT1G30190, IBM1, PNM1, AMT1;2, BRI1, AT2G05830, AT4G14980, HAM2, MAPKKK20,
GH3.4, EXO70D2, AT4G37080, STI, AT2G47340, mtHsc70-1, AT1G09500, AT1G28395, AT5G52270, MURE, AT4G39420, FUC95A, AT3G19035, ARL, AT5G47550, AT1G47317, CPR5, RTFL15, AT2G18090, AT5G48790, AT1G58265, AT3G13435, TBL12, AT2G20210, MES5,
AT2G04620, FER4, AT5G61720, AT5G52760, XERICO, AT3G51057, AT1G44191, ARF1, ATM, AT1G70581, NRT2.3, AT5G38840, PERK4, AT3G49130, ASE3, AT5G60700, AT3G17710, AT4G11175, AT2G30810, AT3G16080, AT2G16385, AT2G29030, AT5G37290, HMA5, AT3G23350,
FdC2, AT4G32240, AT3G07950, EB1B, AT1G47780, AT5G64590, LARP1a, AT5G19340, AT5G61970, TPR3, AT1G12530, PIP5K4, AT5G05820, AT2G26680, AT2G47050, LPP4, AT5G37470, AT4G23870, AT5G44970, MEE13, MLO14, SLAH1, MIR156d, AT1G06860, AT1G19190,
AT2G28460, AT1G17400, AT3G56520, AT3G61610, MOT1, AT1G30690, AT3G06210, AT3G27990, AT1G62330, AT4G22470, DELTA-VPE, CERK1, AT5G14290, AGT3, AT2G30310, SRF8, ERF10, CYN, AT1G02540, AT4G07965, EMS1, AT4G33740, AT5G60720, AT1G10747, AT1G56385,
LOG9, BGLU28, RABA5d, AT3G10330, RBL1, ST4A, LCR85, AT5G40040, AT5G06970, AT1G20690, AT5G63280, HMGB2, AT1G28310, ATH13, AT4G29033, AT1G02770, BIO1, AGP2, AT5G57820, AT1G62780, AT2G18360, AT5G14700, ESD4, AT2G28040, AT5G55960,
AT5G10560, CHX23, AT5G66710, AT4G16500, AT3G07870, PP2-A8, AT3G01202, AT1G61310, AT5G03837, AT5G37430, AT3G50520, AT5G22355, GMII, RPP27, AT1G56670, AT1G19230, AT4G28290, TLP11, AT4G17720, AT5G26890, AT1G57540, PPOX, MIR405b, AT2G05540, DA1,
RTFL3, AT3G28270, AT5G02240, AT5G28050, UMAMIT12, AT2G24755, AT1G08592, AT5G35695, AT3G27200, AT5G44710, EC1.3, AT5G37170, ARI9, AT4G14746, SYTA, AT1G56030, EDR2, TPX2, dNK, AT1G30660, CYP79C2, AT1G57565, ADF9, IAA14, AT5G41580,
GLP8, AT1G30470, AT1G26799, TET4, AT2G20595, VPS46.1, AT5G40710, AT1G01490, AT1G23390, ORP3C, MAPKKK7, CYP71B14, AT1G04910, AT2G33255, BUB3.1, AT5G57070, AT2G18690, RPS5B, ZFN2, AT1G43666, STN7, KUP10, AT1G12672, AT3G56600, AT1G33850,
AT3G01326, AT2G01820, PMAT1, MPK19, AT2G42370, AT3G15240, CSLG3, AT3G53170, ARAD1, AT1G56230, AT4G15970, SMT3, AT3G62050, SWEET2, BZIP17, AT3G16180, AT5G11090, RGF7, AT3G09960, AT5G02590, ATL6, ABCG24, VCL1, AT2G26355, UGT78D1,
NAP1;1, AT1G47765, AT2G39210, ORP4B, GSR 1, AT5G37610, FBS1, AT1G36970, CRF2, RPT2b, AT5G28288, AT4G33620, KP1, MIR166a, AT4G24200, WRKY53, ENODL19, SAR2, AT5G40460, LSU1, PSRP6, AT1G61750, AT1G47271, AT4G29630, AT2G40260,
AT4G08580, PRMT6, EFS, BGAL7, EMB3141, AT5G24010, UBC35, AT1G28375, bHLH38, AT2G25625, HA3, AT4G33120, PDE329, AT1G14225, IQD28, MRPL11, AT4G13370, SDG25, AT2G25560, mtLPD1, AT4G08555, AT3G22710, AT1G61260, AT1G70860, CYP71A12,
AT5G09461, AT1G76660, AT3G29636, APE2, AT1G10120, KLCR2, MIR834, TTG2, maMYB, AT2G24130, GSL8, AT3G52390, UGT73B2, AT5G04970, AT5G24370, AT4G15270, EDA35, AT5G37473, AT2G23171, CPK30, AT4G30540, AT3G05940, ROS4, AT5G48605, AT1G66620,
AT2G33830, WIP4, RCI3, ARO4, AT2G27710, AT2G11271, AT5G33370, CYP81F3, AT3G52740, AT1G06330, AT5G22400, AT1G27530, AT3G16555, AT2G29452, GAE2, AT1G31150, RANGAP2, AT2G35680, UCP5, AT2G22890, DME, MYB113, ICE1, DML2, SCRL24,
AT3G49050, AT2G16290, LAC5, MAX2, AT5G64870, ACR5, AT1G26761, AT2G03010, AT5G24430, EDD1, AT5G08320, G18F, GILT, AT3G43402, AT4G36945, AT2G44410, AT2G17305, AT5G04960, MUR4, AGT2, E1 ALPHA, AFB3, LCR22, HVA22J, AT5G10946,
CYP71, AT5G09672, MIR163, AT3G47380, AT2G43860, AT4G19150, AT2G35580, AT1G21350, AT2G16955, AT2G43670, AT1G45231, AT5G43460, AT3G48640, AT2G36280, AT5G44450, LBD9, AT2G44581, BCAT4, AGP31, AT4G13690, MPK2, AT3G01860, AT5G35995, AT2G05330, AT1G18850,
AT5G20820, AT3G22421, AT3G09250, AT5G26740, AT3G41761, BETA-TIP, RALFL4, NIG, AT1G54450, RLP55, AT2G02490, CCS52A2, AT3G45555, PI4K GAMMA 7, ckl12, CDKB1;2, AT1G56220, ABCG32, AT5G01280, MIR869, MSR2, AT1G13840, AT2G20870, AT5G55340, AT5G28740,
IAA11, RHS18, AT5G35950, AT5G16360, AT3G49490, BIP2, ACT1, AT1G51990, AT4G22730, AT3G47347, TPS4, PGR7, BPC3, AT2G36650, AT4G02940, AT3G54070, RP1, SCPL43, ENODL1, AT3G12190, NET1A, AT5G18160, AT2G16860, AT2G33850, AT1G80930,
AT4G15165, AT3G53820, AT3G51130, AT3G26511, AT4G28650, TAT3, AT1G35250, AT1G27350, Haspin, AT4G36600, AT1G71691, AT3G28220, ARI4, AT5G53205, AT3G13760, YSL5, TAS1B, TOC1, SAG20, AT2G30890, ROC5, AGL21, AT3G56260, AT1G12020, AT3G16160,
AN3, ATG8G, ACS4, LpxD1, VAMP726, AT5G05650, ACAT2, XTH24, CLPR4, AT3G13437, AT1G12850, AT3G01190, AT5G24070, AT1G47670, AT2G35430, LPPepsilon2, AT3G57630, SHH1, AT4G10170, AT5G60548, AGL26, AT2G16200, AT5G26360, ERF11, PIN5,
AT2G17880, AT2G19410, RLP45, SCP2, AT4G29570, AT2G39440, AT2G36580, PCFS4, AT4G04077, XTH2, AUG6, MIR399b, MC5, AT5G18610, MEF29, AT5G63900, AT1G36150, AT3G52800, NAC3, AT1G03103, AT2G05590, MYB99, AT5G51400, AT3G10310, AT4G38310,
AT4G30230, AT5G18510, LACS4, TGA3, AT5G01430, AT5G60730, CCR3, AT3G54240, AT4G37820, AT5G66650, CHX2, HDA7, AT2G35208, AT2G30985, AT5G42310, MLP329, AT5G59110, AT3G13990, HIS1-3, AT1G31780, CRK40, AT4G28000, LSD1, AT2G28570, TRY,
UGD1, AT4G19970, LHY, AT3G30320, RABH1c, AT3G49450, AT2G44860, ACS10, GPAT3, AT4G19110, AT1G27850, AT5G43670, AT4G21500, GIF2, AT1G13610, AT2G40095, LSU3, iqd2, AT5G49610, AT1G48060, AT3G17750, GSTU27, GRX480, AT1G75730, AT1G30200,
RSL2, LCR58, AT5G46950, BGLU40, LCR45, AT5G65340, AT1G24140, AT4G13040, AT5G24790, AT4G14050, AT3G46600, WRKY49, AT5G64460, TSD2, PAP29, CPK4, IRT2, AT3G03550, AT4G23080, GPAT4, VAB2, AT3G04732, AT3G22104, AT5G53670, cPT5,
AT5G35510, AT2G44370, GH9B17, RBX1, AT5G58510, AT1G68140, SSL1, AT1G11120, NPH4, CYP714A2, AT3G46810, YUC6, AT5G09460, CIPK22, AT1G62060, VLN5, AT3G17155, AT1G21864, OBP2, SK21, Lhca5, AT4G01130, SCO3, AT1G12340, ECT8,
AT2G16240, NDL1, AT3G26920, XPB2, AT4G30670, CLE14, AT5G43260, RAP, NEK1, AT4G10603, AT1G75710, AT1G65990, AT2G12905, AT1G47278, AT2G39975, UPL4, LCR40, WRKY47, STE1, AT5G18245, AT1G80510, UBA2A, AT1G35170, AT1G24130, AT1G11100,
XTH17, GFAT, AT5G35698, PAF1, ATA27, AT1G49475, AT2G36470, AT5G64572, AT-HSFB2B, RL3, scpl36, SCRL10, PES1, PAP20, AT4G02170, CYCD3;2, AT2G28410, AGO3, RPA, AT4G10860, FKGP, RR3, AT1G34440, RAN1, PYL5,
NSH5, AGK2, AT2G17210, AT1G32260, AT4G26940, AT5G28300, SAB, AT1G45403, AT1G14710, SAL2, AT2G46250, AT3G59650, RIC1, AT1G27670, MHK, AT4G13710, AT3G51640, AT5G62570, AT5G49210, AT1G34070, KCS5, AT1G68400, AT1G20430, AT1G32710, VDAC2,
VRN5, MYB64, 5PTASE11, AT3G48510, AT1G55840, TBL18, AT3G44380, AT5G66940, ATL15, RLP46, AT3G01940, UK/UPRT1, AT5G42690, AT1G72530, PTP1, AT4G17150, IQD29, ARF19, TPPD, SERPIN1, PEX10, AT1G18130, AT5G17720, AT5G52730, AT3G06840,
AT3G44060, TBL41, 5PTASE13, IAA2, MEE59, AT4G18335, AT1G11593, HRS1, AIR3, AT1G29640, AT1G52190, AT1G57830, AT4G13780, AT2G21570, AT5G23390, AT5G50970, PP2-B13, AT4G19670, AT3G24790, OCT2, AT2G38510, AT2G42390, AT5G22820, AT5G55350, AT3G56610,
AT2G26360, cPT9, PAP2, AT2G47610, AT3G29000, AT1G07128, AT3G31430, AT4G38052, AT3G24040, AT3G05193, AT2G28370, AIR1, TK1a, ARA6, AGL6, JMJ14, LCR73, AT5G16070, AT4G16155, AT1G09060, RKL1, AT5G36980, NS1, AT1G10586, WRKY58,
CYP71A20, ALY2, AT4G20790, AT2G15260, AT1G55045, AT3G43580, EMB3006, PRA1.B2, PMT1, ECR1, ATGA2OX3, AT1G19320, PUM14, AT2G29780, EIF3B-2, EDA5, AT3G22180, RHB1A, AT3G17140, CYP94B1, AT3G55430, TRM11, GLR2.4, AT1G14460, AT2G20620,
AT3G01950, AT3G01690, AT5G25050, MED32, ERF6, AT2G46550, NAS1, IRX9-L, BAM1, BBX29, AT1G32190, AT3G46400, AT3G49810, AT2G34820, AT1G52155, ATDOF4.2, SDH2-2, AT5G19590, KUP6, AT5G43040, PAR2, AT1G14330, AT5G52680, AT3G24513, AT5G56350,
CYP82C4, AT1G47485, AT5G44375, AT3G22010, AT1G50140, AT4G01915, AT2G21340, MIR159c, EXGT-A3, AT2G33160, AT2G34320, AT4G22390, AT1G67300, AT2G05914, PLP9, AT3G10910, RHS14, AT3G13950, AT3G28216, CCC1, XRI1, AT2G01970, AT2G28660, YLMG1-2, AT3G25790,
VTC5, WRKY69, MBD1, PIP1;4, AT2G35170, CPK15, AT1G68490, AT3G61723, AT4G32440, AT1G09400, AT2G30780, XTH4, AT1G18390, MIR167d, AT3G22800, AT4G10320, AT5G48140, AT4G12840, AT5G45780, BST1, AT4G39820, GT2, AT4G29035, INVH, AT5G41180,
AT5G05120, AT1G33950, AT2G35200, AT3G51070, AT59, AT2G30505, LCR36, AT2G42330, AT1G21440, EMB2816, AT5G41810, AT1G78460, IQD6, UXS3, FUS12, AT5G59100, SUVR4, AT3G57160, AT1G79970, AT1G22180, AT5G45210, ATG13, AT1G67720, AT5G47430, AT4G03220

Family: ZFHD
Product: homeobox protein 23
GEO sample: GSM1925736
